Organism: Drosophila melanogaster
Source: FlyEnrichr library GO Biological Process GeneRIF Predicted zscore
Set type: genes predicted for the term from their co-expression with genes already linked to it

Genes (90):
2mit, alpha-Spec, AP-2alpha, Apc, Asx, ATP8B, Atx2, boss, bs, C3G, Ca-alpha1D, cac, Cadps, Calx, CanA1, chinmo, cno, csw, ct, Dab, DCTN1-p150, dlg1, Dop1R2, DopEcR, Dscam1,
Dscam2, EndoA, Fife, flfl, ftz-f1, Fur1, Gfrl, GluClalpha, HDAC4, hiw, hppy, Khc-73, kuz, l(2)gd1, lap, Lar, Letm1, LIMK1, mei-P26, Mkp3, mon2, na, NaCP60E, Nlg3, Nmdar1,
nompC, oc, oxt, pan, pasha, Pi4KIIIalpha, pigs, Pka-C1, pre-mod(mdg4)-AD, Pvf3, Pvr, pyd, qvr, Rbp, RhoGAP100F, rut, RyR, sdt, Sh, shot, Sin3A, sky, sli, slo, Snoo,
spen, spg, Spt5, ssx, syd, Syx1A, tay, trio, tutl, unc-13, unc-5, unc79, unc80, Vav, Vps13

Gene set: cellular ion homeostasis (GO:0006873)
